protein/peptide accumulation: increased (part 3 of 4)
Saccharomyces cerevisiae S288C, Saccharomyces Genome Database phenotype annotations

Abundance of a specified peptide/protein; production to a certain level.

Child terms with annotated genes: protein/peptide accumulation: increased (methyl methanesulfonate) (28); protein/peptide accumulation: increased (cycloheximide) (24); protein/peptide accumulation: increased (sirolimus) (12); protein/peptide accumulation: increased (L-canavanine) (2); protein/peptide accumulation: increased (tunicamycin) (5); protein/peptide accumulation: increased (calcium(2+)) (2); protein/peptide accumulation: increased (hydroxyurea) (3); protein/peptide accumulation: increased (bortezomib) (1); protein/peptide accumulation: increased (1,4-dithiothreitol) (1); protein/peptide accumulation: increased (nocodazole) (2); protein/peptide accumulation: increased (L-methionine) (1); protein/peptide accumulation: increased (geldanamycin) (1); protein/peptide accumulation: increased (ethanol) (2); protein/peptide accumulation: increased (L-1,4-dithiothreitol) (3); protein/peptide accumulation: increased (acetic acid) (2); protein/peptide accumulation: increased (sodium chloride) (1); protein/peptide accumulation: increased (hydrogen peroxide) (4); protein/peptide accumulation: increased (2-trans,6-trans,10-trans-geranylgeranyl diphosphate) (1); protein/peptide accumulation: increased (glucose) (1); protein/peptide accumulation: increased (bisphenol A) (1)

Genes whose perturbation gives this phenotype, continued:
- PEP1: null, classical genetics, required for overflow degradation of misfolded proteins when ERAD is saturated; excess A1PiZ is secr PMID:16267277
- PEP4: reduction of function, classical genetics, defective degradation of total cellular protein during starvation PMID:10735854; null, classical genetics, required for overflow degradation of misfolded proteins when ERAD is saturated; excess A1PiZ is secr PMID:16267277; null, classical genetics, following shift to starvation or addition of sirolimus (rapa PMID:25042851; 5 more
- PET112: null, homozygous diploid, systematic mutation set PMID:24870034
- PET117: null, homozygous diploid, systematic mutation set PMID:24870034
- PET20: null, classical genetics, increased abundance of Cim1p in lysates from the YPG and YPD grown null mutant PMID:41533588; null, classical genetics, increased abundance of Rpo41p in lysates from the YPG grown null mutant PMID:41533588
- PEX10: null, classical genetics, steady-state levels enhanced relative to wildtype PMID:15536088
- PEX12: null, classical genetics, steady-state levels enhanced relative to wildtype PMID:15536088
- PEX13: null, classical genetics, steady-state levels enhanced relative to wildtype PMID:15536088
- PEX14: null, classical genetics, steady-state levels enhanced relative to wildtype PMID:15536088
- PEX19: null, classical genetics, steady-state levels enhanced relative to wildtype PMID:15536088
- PEX2: null, classical genetics, steady-state levels enhanced relative to wildtype PMID:15536088
- PEX3 (Pex3p): null, classical genetics, steady-state levels enhanced relative to wildtype PMID:15536088; null, classical genetics, increased levels of Ino1p in the null mutant PMID:41612055; null, classical genetics, increased levels of Sct1p, Tgl5p, Pah1p and Dpp1p, proteins involved in the synthesis and regulation PMID:41612055; 1 more
- PEX8: null, classical genetics, steady-state levels enhanced relative to wildtype PMID:15536088
- PFY1: conditional, classical genetics, permissive temperature, slight increase in the levels of Gsp1p relative to wt at room temperature; similar results with Srm1 PMID:38048555; null, classical genetics, slight increase in the levels of Gsp1p relative to wt at room temperature; similar results with Srm1 PMID:38048555
- PHM6: null, homozygous diploid, systematic mutation set PMID:24870034
- PHO80: null, classical genetics, ~2-fold increase in the cellular levels of Srl3p (Whi7p) in the null mutant relative to wt PMID:38233717
- PHO85: null, classical genetics, cycloheximide chase, Isr1p is stabilized relative to wt where it has a half-life of 30 min. PMID:32579556; null, classical genetics, 3- to 4-fold increase in the cellular levels of Srl3p (Whi7p) in the null mutant relative to wt, inc PMID:38233717; null, classical genetics, increase in the expression of Srl3p in the null mutant that is dependent on the presence of Swi5p PMID:39285615
- PIK1: conditional, classical genetics, permissive temperature (26°C) PMID:15691741
- PIL1: null, classical genetics, large increase in the abundance of Hsp104-GFP foci an indicator of increased protein aggregate forma PMID:36162502; overexpression, classical genetics, moderate increase in the abundance of Hsp104-GFP foci an indicator of increased protein aggregate fo PMID:36162502
- PIM1: repressible, classical genetics, strong accumulation of Dpi34p after depletion of Pim1p, indicating an essential role in maintaining  PMID:37850632; repressible, classical genetics, ~1.8-fold increase in the abundance of Mrx6p in lysates from YPG grown cells using an estradiol-indu PMID:41533588; repressible, classical genetics, ~2.4-fold increase in the abundance of Rpo41p in lysates from YPG grown cells in the absence of estr PMID:41533588
- PLS1: overexpression, classical genetics, increased abundance of Lys1p relative to the control; further increased in lysine-deprived medium PMID:35563734
- PMP3: null, classical genetics, abundance of several proteins involved in endocytosis including: End3p, Ena2p, Sla1p, Sla2p, Ede1p,  PMID:26303201
- PMR1 (Ca(2+)/Mn(2+)-transporting P-type ATPase PMR1): null, classical genetics, decreased rate of degradation of CPY*, a mutant form of carboxypeptidase Y PMID:9571246
- PNG1: null, classical genetics, half-life of glycosylated RTA is 6x longer in mutant than wild-type cells PMID:16401726; reduction of function, classical genetics, decreased degradation as determined by pulse-chase PMID:16401726; null, classical genetics, significant increase in 6Myc-Hmg2p half-life compared with wild-type PMID:21228276; 1 more
- POB3: conditional, systematic mutation set, permissive temperature (23°C) PMID:25721128
- POF1: null, classical genetics, ~1.5-fold increase in Sdt1p protein levels in the null mutant relative to wt; slight increase in pro PMID:41999890
- POG1: overexpression, classical genetics, alpha-factor, blocks alpha-factor induced repression of Cln2p in an sst1 null mutant PMID:9927449; null, homozygous diploid, systematic mutation set PMID:24870034
- POL1: conditional, systematic mutation set, permissive temperature (23°C) PMID:25721128; reduction of function, classical genetics, significant increased in Rad52p foci compared to wt cells, indicating elevated DNA damage in the mut PMID:42581759
- POL12 (DNA-directed DNA polymerase alpha subunit POL12): conditional, systematic mutation set, permissive temperature (23°C) PMID:25721128
- POL2 (DNA polymerase epsilon catalytic subunit): conditional, systematic mutation set, permissive temperature (23°C) PMID:25721128
- POL3: conditional, systematic mutation set, permissive temperature (23°C) PMID:25721128
- POL31: conditional, systematic mutation set, permissive temperature (23°C) PMID:25721128
- POL32: null, systematic mutation set PMID:25721128
- POM152 (Pom152p): null, homozygous diploid, large-scale survey PMID:18085829
- POP2: null, classical genetics PMID:33727038
- PPE1: null, classical genetics PMID:21912603
- PPH3: null, classical genetics, increased levels of S129 phosphorylated histone H2A (gamma-histone H2AX), with or without MMS treatm PMID:16299494
- PRB1: reduction of function, classical genetics, defective degradation of total cellular protein during starvation PMID:10735854
- PRE1: unspecified, classical genetics, increased expression of RNP complex biosynthetic pathway components (Gcd11p, Dbp9p and Sui2p) includ PMID:36983519; unspecified, classical genetics, increased expression of components of sterol metabolism pathways including: Osh6p, Erg1p, Erg9p, Erg PMID:36983519; unspecified, classical genetics, increased expression of membrane transports including: Pdr5p, Pdr15p and Snq2p PMID:36983519; 5 more
- PRE4: conditional, systematic mutation set, permissive temperature (23°C) PMID:25721128
- PRE9: null, systematic mutation set PMID:17660569
- PRI1: conditional, systematic mutation set, permissive temperature (23°C) PMID:25721128
- PRI2: conditional, systematic mutation set, permissive temperature (23°C) PMID:25721128
- PSD1: null, homozygous diploid, systematic mutation set PMID:24870034
- PSH1: null, classical genetics, Cse4p is partially stabilized PMID:21070971; null, classical genetics, Cse4p is partially stabilized; same phenotype is observed for deletions of the RING or ZINC finger m PMID:21070970; null, classical genetics, increased stabilization of Pgd1p in a null strain expressing bacterial FMT, but not inactive FMT, to PMID:30409808; 2 more
- PSO2: overexpression, systematic mutation set, >10% of cells exhibit Rad52p foci compared to 5% in the control, an indicator of elevated DNA damage PMID:27551064
- PSY2: null, classical genetics, increased levels of S129 phosphorylated histone H2A (gamma-histone H2AX), with or without MMS treatm PMID:16299494
- PSY4: null, classical genetics, increased levels of S129 phosphorylated histone H2A (gamma-histone H2AX), with or without MMS treatm PMID:16299494
- PTC1: null, classical genetics, accumulation of Slt2p, much of it hyperphosphorylated, at 25 deg C, that is further increased after  PMID:37042757
- PTH2: overexpression, classical genetics PMID:17082762
- PUP1: reduction of function, classical genetics, strongly elevated levels of Rpn4p, indicative to defective proteasome function PMID:40140419
- PUS1: overexpression, systematic mutation set, >10% of cells exhibit Rad52p foci compared to 5% in the control, an indicator of elevated DNA damage PMID:27551064
- PUT7: null, systematic mutation set PMID:25721128
- PXR1: null, classical genetics, steady-state levels strongly elevated PMID:19927118
- PYC1: null, homozygous diploid, systematic mutation set PMID:24870034
- PYC2: null, homozygous diploid, systematic mutation set PMID:24870034
- RAD2 (ssDNA endodeoxyribonuclease RAD2): overexpression, classical genetics, increased Rad52 foci accumulation, a mark of DNA breaks being processed via HR in the overexpressor, PMID:28704715
- RAD23: null, classical genetics, ethanol grown cells shifted to glucose, delayed degradation of FBPase after shift from gluconeogenic to glycolytic growth PMID:20206597; null, classical genetics, ubiquitylated Pex19p accumulates rather than being subject to proteasomal degradation PMID:19889839
- RAD27: null, systematic mutation set PMID:25721128; overexpression, systematic mutation set, >10% of cells exhibit Rad52p foci compared to 5% in the control, an indicator of elevated DNA damage PMID:27551064; overexpression, classical genetics, increased Rad52 foci accumulation, a mark of DNA breaks being processed via HR in the overexpressor, PMID:28704715
- RAD4: null, classical genetics, ubiquitylated Pex19p accumulates rather than being subject to proteasomal degradation PMID:19889839
- RAD5: null, systematic mutation set PMID:25721128
- RAD51: null, homozygous diploid, large-scale survey PMID:18085829; null, systematic mutation set PMID:25721128
- RAD52: null, homozygous diploid, large-scale survey PMID:18085829; null, systematic mutation set PMID:25721128
- RAD54: null, homozygous diploid, large-scale survey PMID:18085829; null, systematic mutation set PMID:25721128; overexpression, systematic mutation set, >10% of cells exhibit Rad52p foci compared to 5% in the control, an indicator of elevated DNA damage PMID:27551064
- RAD55: null, systematic mutation set PMID:25721128
- RAD57: null, homozygous diploid, large-scale survey PMID:18085829
- RAD59: null, homozygous diploid, large-scale survey PMID:18085829
- RAD6: conditional, classical genetics, permissive temperature, stabilization of N-end rule based, short-lived substrates; similar results with Leu-β-gal PMID:10803884; conditional, classical genetics, permissive temperature, intermediate stabilization of N-end rule based, short-lived substrates; similar results with Leu-β-g PMID:10803884; null, classical genetics, stabilization of N-end rule based, short-lived substrates; similar results with Leu-β-gal PMID:10803884; 6 more
- RAD61: null, homozygous diploid, systematic mutation set PMID:24870034
- RAS2 (Ras family GTPase RAS2): null, classical genetics PMID:26498530; null, classical genetics, increased expression of Ctt1p in the null mutant which is further enhanced in a ras2-Δ sir2-Δ double PMID:38029141
- RAX2: null, classical genetics, elevated filamentous MAPK activity under basal conditions, indicated by levels of phosphorylated Kss PMID:32079658
- RCF1: null, classical genetics, significant increase in the production of heterologously expressed Aspergillus oryzae α-amylase in t PMID:35508267
- RCO1: null, homozygous diploid, large-scale survey PMID:18085829
- RCY1: null, systematic mutation set PMID:25721128
- RDH54: overexpression, systematic mutation set, >10% of cells exhibit Rad52p foci compared to 5% in the control, an indicator of elevated DNA damage PMID:27551064
- REG1: null, classical genetics, 4% (high) glucose PMID:17586499
- RFA2: conditional, systematic mutation set, permissive temperature (23°C) PMID:25721128
- RFX1: null, systematic mutation set PMID:25721128
- RHO5: null, classical genetics, increased expression of proteins involved in the pentose phosphate pathway, mitochondrial function,  PMID:40924759
- RIB1 (GTP cyclohydrolase II): null, homozygous diploid, systematic mutation set PMID:24870034
- RIE1: null, systematic mutation set PMID:25721128
- RIM1: null, homozygous diploid, systematic mutation set PMID:24870034
- RIM101: null, classical genetics PMID:18806212
- RIM13: null, classical genetics PMID:18806212
- RIM20: null, classical genetics PMID:18806212
- RIM21: null, classical genetics, increased levels of non-phosphoryated protein PMID:23019326; null, systematic mutation set PMID:25721128
- RIM9: null, homozygous diploid, large-scale survey PMID:18085829
- RIO1: overexpression, classical genetics PMID:24948609; repressible, classical genetics, 2.5-fold increase in the levels of Cse4p in cells depleted of RIO1 PMID:37263996
- RKM4: null, homozygous diploid, systematic mutation set PMID:24870034
- RKR1: null, systematic mutation set PMID:17660569; null, classical genetics, increased accumulation of aberrant non-stop proteins on 60S ribosomes also observed PMID:23479637; null, classical genetics, increased stalled nacent chain aggregates observed PMID:26943317; 1 more
- RMD1 (Rmd1p): null, classical genetics, significant increase in the production of heterologously expressed Aspergillus oryzae α-amylase in t PMID:35508267
- RMD5: null, classical genetics, YPethanol followed by shift to YPD PMID:12686616; null, classical genetics, YPethanol followed by shift to YPD PMID:18508925; null, classical genetics, cells were grown in YPethanol, shifted to YPD for 30 minutes PMID:18508925
- RMI1: null, homozygous diploid, large-scale survey PMID:18085829; null, systematic mutation set PMID:25721128
- RNR4: null, classical genetics PMID:16285741
- RNT1: null, classical genetics, increased levels in all cell cycle phases, including a 21-fold increase in G1 when its normally supp PMID:22576366
- ROQ1: null, classical genetics, post-diauxic phase, delay in the degradation of folding-defective Pho8p fused to an ER-anchoring fragment of Rtn1p after PMID:29861160
- ROX1: null, systematic mutation set PMID:25721128; null, classical genetics, 1.4-fold increase in the production of heterologously expressed Aspergillus oryzae α-amylase in the  PMID:35508267
- RPH1: null, classical genetics, upregulation of numerous autophagy proteins including: Atg7p, Atg8p, Atg9p, Atg14p, Atg29p and a mod PMID:25660547
- RPI1: null, systematic mutation set PMID:25721128
- RPL1B: null, classical genetics PMID:7651424
- RPN11: conditional, classical genetics, permissive temperature (25°C), accumulation of polyubiquitinated proteins, indicative of defective proteasome activity; difficult t PMID:12370088; null, classical genetics, permissive temperature (25°C), accumulation of polyubiquitinated proteins, indicative of defective proteasome activity PMID:12370088; null, classical genetics, permissive temperature (25°C), dramatic stabilization and accumulation Arg-β-galactosidase, an N-end rule substrate that has a ~2 m PMID:12370088; 6 more
- RPN13: null, classical genetics, cycloheximide chase PMID:20351217; null, classical genetics, increased accumulation of Gcn4p in both starved L cells and in long-lived U cells in 15-day-old gian PMID:38624209
- RPN14 (Rpn14p): null, classical genetics, increased accumulation of Gcn4p in both starved L cells and in long-lived U cells in 15-day-old gian PMID:38624209
- RPN4: null, classical genetics, increase in the levels of histone H4 in aging cells relative to wt PMID:32861419
- RPN6: conditional, systematic mutation set, permissive temperature (23°C) PMID:25721128
- RPN7: conditional, classical genetics, elevated temperature (37°C) PMID:15102831; conditional, classical genetics, elevated temperature (37°C) | alpha-factor block release (10 PMID:15102831
- RPP0: repressible, classical genetics PMID:8195220
- RPS2 (40S ribosomal protein uS5 RPS2): reduction of function, classical genetics, elevated temperature (37°C), increase in 60S subunits, and a reduction in 80S monosomes, and polysomes PMID:31062022
- RPS20 (40S ribosomal protein uS10 RPS20): conditional, classical genetics, increased ratio of 60S/40S ribosomal subunits PMID:32790018
- RPS29A: null, classical genetics, increased levels of SSU assembly factors, including Ltv1p, Enp1p, Pno1p and Rio2p, associated with t PMID:40884398; null, classical genetics, polysome profile indicates an increase in the levels of the large ribosomal subunit (LSU) resulting  PMID:40884398
- RPS29B: null, classical genetics, increased levels of SSU assembly factors, including Ltv1p, Enp1p, Pno1p and Rio2p, associated with t PMID:40884398; null, classical genetics, polysome profile indicates an increase in the levels of the large ribosomal subunit (LSU) resulting  PMID:40884398
- RPT1: conditional, classical genetics, elevated temperature (37°C) | cycloheximide chase PMID:20351217; conditional, classical genetics, cycloheximide chase, accumulation of a 36kDa degradation product, due to incomplete turnover PMID:20008553
- RPT2: reduction of function, classical genetics, cycloheximide chase, accumulation of a 36kDa degradation product, due to incomplete turnover PMID:20008553
- RPT3: overexpression, classical genetics, overexpression increases the levels of Hac1p, without affecting Ire1p PMID:42666081
- RPT4: unspecified, classical genetics, pronounced accumulation of model proteasome substrates PMID:19446322; conditional, systematic mutation set, permissive temperature (23°C) PMID:25721128
- RPT6: conditional, classical genetics, elevated temperature (37°C) | cycloheximide chase PMID:18353967; conditional, classical genetics, elevated temperature (37°C) | cycloheximide chase PMID:20351217; conditional, classical genetics, nutrient starvation induced by amino acid depletion | elevat, rapid down regulation of Rrn3p in growth arrested cells is absent PMID:20421203; 4 more
- RQC1: null, classical genetics, increased accumulation of aberrant non-stop proteins on 60S ribosomes also observed PMID:23479637; null, classical genetics, increased stalled nacent chain aggregates observed PMID:26943317
- RQC2: null, classical genetics PMID:23479637; null, classical genetics, increased stalled nacent chain aggregates observed PMID:26943317; null, classical genetics, Increased stability of RQC substrate PMID:31945107
- RRD1: null, homozygous diploid, systematic mutation set, Levels of GFP increased at early- to mid-growth stage PMID:31962153
- RRG8: null, homozygous diploid, systematic mutation set PMID:24870034
- RRM3: null, homozygous diploid, large-scale survey PMID:18085829; null, systematic mutation set PMID:25721128; overexpression, systematic mutation set, >10% of cells exhibit Rad52p foci compared to 5% in the control, an indicator of elevated DNA damage PMID:27551064; 2 more
- RSM18: null, homozygous diploid, systematic mutation set PMID:24870034
- RSM7: null, homozygous diploid, systematic mutation set PMID:24870034
- RSP5: conditional, classical genetics, SD with ammonium sulfate | permissive temperature (30°C), increased stabilization of Gap1p resulting in increased permease activity relative to wt upon shifti PMID:14500784; conditional, classical genetics PMID:25042851; conditional, classical genetics, starvation (SD-N; starvation induced autophagy) PMID:25042851
- RTC5: null, classical genetics, accumulation of subunits of the peripheral V1 domain, including: Vma1p, Vma4p, Vma2p, Vma13p, Vma10p PMID:38589611
- RTF1: null, systematic mutation set PMID:25721128
- RTG3: overexpression, classical genetics, increased expression of Tom70p in young cells PMID:35234609; overexpression, classical genetics, statistically significant increase in expression of Tom70p in old cells, suppressing the age-depende PMID:35234609
- RTT101: null, homozygous diploid, large-scale survey PMID:18085829; null, systematic mutation set PMID:25721128
- RTT103: null, homozygous diploid, large-scale survey PMID:18085829
- RTT106: null, systematic mutation set PMID:19683497
- RTT107: null, homozygous diploid, large-scale survey PMID:18085829; null, systematic mutation set PMID:25721128
- RTT109: null, homozygous diploid, large-scale survey PMID:18085829; null, systematic mutation set PMID:25721128
- RUD3: null, systematic mutation set PMID:25721128
- RVS161: null, classical genetics, alpha-factor PMID:12878605
- SAC1: null, classical genetics PMID:10075922; null, classical genetics, accumulates in endosomal compartment PMID:15634212; null, classical genetics, Immunodetection experiment on lysed cells PMID:20043226
- SAE2: null, homozygous diploid, large-scale survey PMID:18085829
- SAK1: overexpression, classical genetics, 4% (high) glucose PMID:17586499
- SAM2: null, systematic mutation set PMID:25721128
- SAM35: repressible, classical genetics, shift to galactose-free medium, galactose-inducible promoter integrated into chromosome in front of ORF PMID:15326197
- SAN1: null, classical genetics, impaired degradation of truncated Fas1p; similar results obtained with truncated Ypr296w, and trunca PMID:20080635; null, classical genetics, impaired ubiquitination and degradation of misfolded, cytoplasmically-localized (signal-sequence del PMID:20080635; null, homozygous diploid, systematic mutation set PMID:24870034; 2 more
- SAP155: null, classical genetics, 5-fold increase in levels of Npr1p PMID:11741537
- SAR1: dominant negative, classical genetics PMID:7822237
- SBE22 (Sbe22p): null, classical genetics PMID:21912603
- SBP1: null, classical genetics, increased quantity of polysomes and decreased quantity of monosomes relative to wt PMID:39617253
- SCC2 (cohesin-loading factor complex subunit SCC2): reduction of function, classical genetics, YPGal, Gal2p is induced faster and to higher levels than in wt cells upon shift to galactose-containing med PMID:19948494
- SCD6: null, classical genetics, increased levels of Ctt1p in the null mutant PMID:41517915
- SCH9: null, homozygous diploid, glucose, increased expression of Cat8p in glucose-grown cells PMID:33901283; null, homozygous diploid, glucose, increased expression of Hap4p in glucose-grown cells PMID:33901283; null, homozygous diploid, raffinose, increased expression of Cat8p in raffinose-grown cells PMID:33901283
- SCS2: null, homozygous diploid, systematic mutation set PMID:24870034
- SDH1: null, homozygous diploid, systematic mutation set PMID:24870034
- SDH2: null, classical genetics PMID:19628817; null, homozygous diploid, systematic mutation set PMID:24870034
- SDH4: null, homozygous diploid, systematic mutation set PMID:24870034
- SDO1: null, classical genetics PMID:23792098; null, classical genetics PMID:30938873; null, classical genetics, quantity of Fet3p elevated by ISC deficiency is increased 4X relative to wt; deletion of POR1 preven PMID:32944219
- SEC1: conditional, classical genetics, elevated temperature (37°C) PMID:6996832
- SEC10: conditional, classical genetics, elevated temperature (37°C) PMID:6996832
- SEC11: conditional, classical genetics, elevated temperature (37°C) PMID:6996832
- SEC12: conditional, classical genetics, elevated temperature (37°C) PMID:6996832; conditional, classical genetics, elevated temperature (37°C) PMID:12058050; conditional, classical genetics, elevated temperature (39°C) PMID:12538638
- SEC13: conditional, classical genetics, elevated temperature (37°C) PMID:6996832; conditional, classical genetics, elevated temperature (39°C) PMID:12538638; conditional, classical genetics, elevated temperature (37°C) | cycloheximide (50μg/ml), increased accumulation of Orm2p, resulting from impaired degradation in a cycloheximide chase assay; PMID:31368600
- SEC14: conditional, classical genetics, elevated temperature (37°C) PMID:6996832
- SEC15: conditional, classical genetics, elevated temperature (37°C) PMID:6996832
- SEC16: conditional, classical genetics, elevated temperature (37°C) PMID:6996832
- SEC17: conditional, classical genetics, elevated temperature (37°C) PMID:6996832; null, classical genetics, nitrogen starvation, decreased turnover of GFP-Osh1p is an indicator of defective micronucleophagy (piecemeal microautoph PMID:18701704
- SEC18: conditional, classical genetics, elevated temperature (37°C) PMID:6996832; null, classical genetics, nitrogen starvation, decreased turnover of GFP-Osh1p is an indicator of defective micronucleophagy (piecemeal microautoph PMID:18701704
- SEC2: conditional, classical genetics, elevated temperature (37°C) PMID:6996832
- SEC20: conditional, classical genetics, elevated temperature (37°C) PMID:6996832
- SEC21: conditional, classical genetics, elevated temperature (37°C) PMID:6996832
- SEC22: conditional, classical genetics, elevated temperature (37°C) PMID:6996832
- SEC23: conditional, classical genetics, elevated temperature (37°C) PMID:6996832; conditional, classical genetics, elevated temperature (37°C) PMID:12058050; conditional, classical genetics, elevated temperature (39°C) PMID:12538638
- SEC24: conditional, classical genetics, elevated temperature (37°C) PMID:10753972; conditional, classical genetics, elevated temperature (38°C), also observed for pro-CPY PMID:22157747; unspecified, classical genetics, elevated temperature (37°C), also observed for pro-CPY PMID:22157747
- SEC3: conditional, classical genetics, elevated temperature (37°C) PMID:6996832
- SEC31: conditional, classical genetics, elevated temperature (38°C) PMID:8852839
- SEC4: conditional, classical genetics, elevated temperature (37°C) PMID:6996832
- SEC5: conditional, classical genetics, elevated temperature (37°C) PMID:6996832
- SEC6 (SNARE-binding exocyst subunit SEC6): conditional, classical genetics, elevated temperature (37°C) PMID:6996832
- SEC61: reduction of function, classical genetics, reduction in ER-associated degradation (ERAD) of this model misfolded luminal substrate PMID:23044417
- SEC63: conditional, classical genetics, elevated temperature (37°C), pre-secretory proteins accumulate in the cytosol and are not translocated into the ER PMID:3072198; conditional, classical genetics, elevated temperature (37°C), also see accumulation of unglycosylated preinvertase and pre-acid phosphatase PMID:2687285; conditional, classical genetics, permissive temperature (24°C), prepro-alpha factor accumulates in the cytosol PMID:2687285; 1 more
- SEC66: null, classical genetics PMID:8257795
- SEC7: conditional, classical genetics, elevated temperature (37°C) PMID:6996832
- SEC8: conditional, classical genetics, elevated temperature (37°C) PMID:6996832
- SEC9: conditional, classical genetics, elevated temperature (37°C) PMID:6996832
- SED4: null, classical genetics PMID:7593162
- SEI1: null, classical genetics, level of Erg1p is higher in total lysate and ER and LD fractions PMID:24434579
- SET1: null, classical genetics, significant increase in the levels of Est1p, a telomerase subunit PMID:36416860
- SFB3: null, classical genetics PMID:10330397; null, classical genetics PMID:10753972
- SFP1: null, classical genetics PMID:16361226
- SGO1 (Sgo1p): null, homozygous diploid, large-scale survey PMID:18085829
- SGS1: null, homozygous diploid, large-scale survey PMID:18085829; null, systematic mutation set PMID:25721128
- SGT1: conditional, classical genetics, inducible Sic1p construct; cells arrested in S phase with hy, stabilized PMID:10445024; conditional, systematic mutation set, permissive temperature (23°C) PMID:25721128
- SGV1: conditional, systematic mutation set, permissive temperature (23°C) PMID:25721128
- SHE9: overexpression, systematic mutation set, >10% of cells exhibit Rad52p foci compared to 5% in the control, an indicator of elevated DNA damage PMID:27551064
- SHP1: null, homozygous diploid, systematic mutation set PMID:24870034
- SIC1: null, systematic mutation set PMID:25721128
- SIN3: null, classical genetics, significant increase in the production of heterologously expressed Aspergillus oryzae α-amylase in t PMID:35508267
- SIR2: null, classical genetics, YPGal, Gal2p is induced faster and to higher levels than in wt cells upon shift to galactose-containing med PMID:19948494; null, classical genetics PMID:26329457
- SIZ1 (SUMO ligase SIZ1): null, classical genetics, increase in the levels of both an N-terminally (Nt) formylated and an unformylated (fMet) reporter i PMID:30409808
- SKI2: null, classical genetics PMID:23479637; null, classical genetics PMID:32234470
- SKP1: reduction of function, classical genetics PMID:16735578; conditional, classical genetics, increased stability of Ace2p in a shut-off assay PMID:30273335
- SLA2: null, classical genetics PMID:22553351
- SLD2: overexpression, systematic mutation set, >10% of cells exhibit Rad52p foci compared to 5% in the control, an indicator of elevated DNA damage PMID:27551064
- SLG1: null, homozygous diploid, systematic mutation set PMID:24870034
- SLK19: overexpression, systematic mutation set, >10% of cells exhibit Rad52p foci compared to 5% in the control, an indicator of elevated DNA damage PMID:27551064
- SLN1: conditional, classical genetics, elevated temperature (37°C) | metaphase-block release, constitutive activation of Hog1p in metaphase synchronized cells results in a delay in the full and  PMID:32265285
- SLT2 (mitogen-activated serine/threonine-protein kinase SLT2): null, classical genetics, expression of the FET3 promoter driven β-galactosidase is much higher in the null mutant PMID:33549702; null, classical genetics, significant increase in the expression of the CCC1 promoter driven β-galactosidase in the null mutan PMID:33549702; null, classical genetics, iron-free, expression of the FET3 promoter driven β-galactosidase is higher in the null mutant during iron depr PMID:33549702
- SLX5: null, classical genetics PMID:19139279; null, classical genetics, cycloheximide chase PMID:20351217; null, systematic mutation set PMID:25721128; 1 more
- SLX8: null, homozygous diploid, large-scale survey PMID:18085829; null, classical genetics PMID:19139279; null, classical genetics, cycloheximide chase PMID:20351217; 1 more
- SLY1: repressible, classical genetics, similar phenotype seen for precursor forms of caboxypeptidase Y PMID:1903839
- SMI1: null, classical genetics, increased HOG1-dependent expression of Pnc1p PMID:33402426; null, classical genetics, increased quantity of Pnc1p in the null mutant dependent on the presence of Msn2/4 PMID:33837734
- SMT3: unspecified, classical genetics PMID:20351217; conditional, systematic mutation set, permissive temperature (23°C) PMID:25721128
- SND2: null, classical genetics PMID:21912603
- SNF1: activation, classical genetics, 4% (high) glucose PMID:17586499; null, classical genetics, increase in abundance of cell wall components Pir1p and Hsp150p PMID:24486034; null, homozygous diploid, sporulation, down-regulation of Cdh1p is blocked and fully stabilized in the null mutant in sporulation media PMID:42160514
